Organism: Xenopus laevis
Source: Gene Ontology annotations
Aspect: biological process
Evidence codes: IEA electronic annotation; ISS sequence or structural similarity

Genes annotated directly: acts upstream of or within, IEA (8):
aurka.L, aurka.S, cep126.L, tacc1.L, tacc1.S, tacc2.S, tacc3.L, tacc3.S

Genes annotated directly: acts upstream of or within, ISS (4):
- bccip.L (BRCA2 and CDKN1A interacting protein L homeolog)
- spc25.L (SPC25, NDC80 kinetochore complex component L homeolog)
- ndc80.S (NDC80 kinetochore complex component S homeolog)
- kif2a.L (kinesin heavy chain member 2A L homeolog)

Further genes annotated to more specific terms (5):
aurkb.S, znf207.S, spast.S, aurkb.L, spice1.L

GO term: mitotic spindle organization
A process that is carried out at the cellular level which results in the assembly, arrangement of constituent parts, or disassembly of the microtubule spindle during a mitotic cell cycle.
Identifier: GO:0007052
Synonyms: mitotic spindle organisation; spindle organization and biogenesis during mitosis
Parent terms: is a spindle organization; is a microtubule cytoskeleton organization involved in mitosis
Child terms with annotated genes: mitotic spindle elongation (2); mitotic spindle disassembly (1); mitotic spindle assembly (7)
